Organism: Xenopus laevis
Source: Alliance of Genome Resources disease annotations
Evidence codes: IEA electronic annotation

Associated genes (2):
- fosb.S (FBJ murine osteosarcoma viral oncogene homolog B S homeolog): marker via orthology, IEA based on FOSB (Hsa)
- fosb.L (FBJ murine osteosarcoma viral oncogene homolog B L homeolog): marker via orthology, IEA based on FOSB (Hsa)

Further genes annotated to more specific terms (245):
ache.L, ache.S, adcyap1.L, adcyap1.S, adh1b.L, adh1b.S, adh1c.L, adh1c.S, adh4.L, adra1a.L, adra1a.S, adra2a.L, adra2a.S, ago1.L, ago1.S, ago2.L, ago2.S, ahr.L, ahr.S, akr1c3.L, aldh2.L, alk.L, alk.S, angpt1.L, angpt1.S,
ankk1.L, apc2.L, apc2.S, ar.L, arrb2.L, arrb2.S, avp.L, avp.S, bche.L, bche.S, bchel.L, bchel.S, bdnf.L, bdnf.S, bmal1.L, bmal1.S, bmal2.L, bmal2.S, bmper.L, bptf.L, bptf.S, c3.L, c3.S, c9.L, camk4.L,
camk4.S, cartpt.L, cck.L, cck.S, ccser1.L, ccser1.S, chrm2.L, chrm2.S, chrm5.L, chrm5.S, chrna4.L, chrna4.S, chrna5.L, chrna5.S, chrna6.L, chrnb3.L, chrnb3.S, chrnb4.L, chrnb4.S, cnr1.L, cnr1.S, col21a1.L, col21a1.S, comt.2.S, comt.L,
comt.S, cpe.L, cpe.S, creb1.L, creb1.S, crhbp.L, crhbp.S, crp.2.L, crp.2.S, crp.4.L, crp.L, cyp2a6.10.L, cyp2a6.2.L, cyp2a6.2.S, cyp2a6.3.L, cyp2a6.4.L, cyp2a6.5.L, cyp2a6.7.L, cyp2a6.8.L, cyp2a6.9.L, cyp2a6.L, cyp2a6.S, cyp2b6.L, cyp2d6.S, ddc.L,
ddc.S, dgcr8.L, drd2.L, drd2.S, drd4.L, drd4.S, fignl1.L, fmn1.L, fos.L, fos.S, fyn.L, fyn.S, gabbr1.L, gabbr1.S, gabbr2.S, gabra2.L, gabra2.S, gabrb3.L, gabrb3.S, gabrg2.L, gabrg2.S, gad1.2.L, gad1.2.S, gad1.L, gad1.S,
gad2.L, gal.2.L, gal.2.S, galr1.L, galr1.S, gdnf.L, gdnf.S, gemin4.L, gria1.L, gria1.S, grin2a.L, grin2a.S, grin2b.L, grk6.L, grk6.S, grm5.L, grm5.S, grm8l.S, gstp1.L, gstt1.L, hcrt.L, hcrt.S, hmgb1.L, hmgb1.S, homer1.L,
homer1.S, htr1a.L, htr1a.S, htr1b.L, htr1b.S, htr2a.L, htr2a.S, htr3a.L, htr3a.S, kcnb2.L, kcnb2.S, klhl5.L, lcp1.L, lcp1.S, lep.L, lep.S, lrrc7.L, lrrc7.S, manea.L, nav3.L, nav3.S, ncam1.L, ncam1.S, ngf.L, ngf.S,
nkain2.L, npy.L, npy.S, npy2r.L, npy2r.S, npy2rl.S, npy5r.L, npy5r.S, nr3c1.L, nr3c1.S, nrm.L, nrxn3.L, nrxn3.S, nsf.L, nsf.S, ntrk2.L, ntrk2.S, oprd1.L, oprd1.S, oprk1.L, oprk1.S, oprm1.L, oprm1.S, oxtr.L, oxtr.S,
pde4b.L, pde4b.S, per2.L, pknox2.L, pknox2.S, pomc.L, pomc.S, prl.2.L, prl.2.S, prl.L, prl.S, prmt6.S, rad52.S, rapgef3.L, rapgef3.S, rgs4.L, rgs4.S, rgs6.L, rgs6.S, rptor.L, sigmar1.L, slc6a1.S, slc6a2.S, slc6a3.S, slc6a4.L,
slc6a4.S, slc6a4l.L, slc6a4l.S, srd5a1.S, tacr3.L, tacr3.S, th.L, th.S, tlr2.L, tlr2.S, tlr3.L, tph1.L, tph2.L, tph2.S, ttc12.L, ttc9.L, ttc9.S, vegfa.L, vegfa.S, vwf.L

Disease: substance dependence
A substance-related disorder that involves the continued use of alcohol or other drugs despite problems related to use of the substance.
Identifier: DOID:9973
Synonyms: substance addiction
Parent terms: is a substance-related disorder
Child terms with annotated genes: alcohol dependence (149); nicotine dependence (87); drug dependence (132)
